Pathway: Glycogenosis, Type IV. Amylopectinosis, Anderson Disease
Species: Homo sapiens
Database: SMPDB, Enrichment Map gene sets
Identifier: SMP0000554

Genes (16):
AGL, AMY1C, GBE1, GCK, GPI, GUSB, GYS2, HK2, MGAM, PGM1, PGM2L1, PYGL, SI, UGDH, UGP2, UGT2B11
